# Desmoplastic Small Round Cell Tumor

Organism: Homo sapiens
Source: Harmonizome dataset CTD Gene-Disease Associations
Set type: disease
Association: gene-disease associations by manual literature curation
Measurement: association by literature curation

Desmoplastic small round cell tumor (DSRCT) is an aggressive soft tissue cancer that typically arises in serous lined surfaces of the abdominal or pelvic peritoneum, and spreads to the omentum, lymph nodes and hematogenously disseminates especially to the liver. Extraserous primary location has been reported in exceptional cases. (Orphanet Rare Disease Ontology, Orphanet_83469)

Genes (8):
TOP2A, RUNX3, TUBA4A, TAP1, GSTP1, NR1I2, SLC22A5, ABCB1

Link: http://ctdbase.org/detail.go?type=disease&acc=MESH:D058405
